Disease: nasal type extranodal NK/T-cell lymphoma
Species: Drosophila melanogaster
Database: Alliance of Genome Resources disease annotations
Description: A mature T-cell and NK-cell lymphoma that is characterized by an often angiocentric and angiodestructive cellular infiltrate composed of EBV positive NK/T cells.
Identifier: DOID:0080797
Synonyms: extranodal NK-T-cell lymphoma; Extranodal NK T Cell Lymphoma, Nasal; Extranodal NK T Cell Lymphoma, Nasal and Nasal Type; Extranodal NK-T-Cell Lymphomas
Parent terms: is a mature T-cell and NK-cell lymphoma; is a T-cell non-Hodgkin lymphoma; is a nasal cavity cancer
Evidence codes: IEA electronic annotation

Associated genes (6):
- Mdr49 (Multi drug resistance 49): marker via orthology, IEA based on ABCB1 (Hsa)
- Blimp-1 (Blimp-1): marker via orthology, IEA based on PRDM1 (Hsa)
- Mdr65 (Multi drug resistance 65): marker via orthology, IEA based on ABCB1 (Hsa)
- Mdr50 (Multi drug resistance 50): marker via orthology, IEA based on ABCB1 (Hsa)
- CG10226 (uncharacterized protein): marker via orthology, IEA based on ABCB1 (Hsa)
- Gpxl (Glutathione peroxidase-like): marker via orthology, IEA based on GPX3 (Hsa)
